GO term: cyclin K-CDK13 complex
Species: Macaca mulatta
Database: Gene Ontology annotations
Description: A protein complex consisting of cyclin Kand cyclin-dependent kinase 13 (CDK13). Cyclins are characterized by periodicity in protein abundance throughout the cell cycle. Cyclin-dependent kinases represent a family of serine/threonine protein kinases that become active upon binding to a cyclin regulatory partner.
Identifier: GO:0002945
Parent terms: is a cyclin-dependent protein kinase holoenzyme complex
Aspect: cellular component
Evidence codes: IEA electronic annotation

Genes annotated directly (2):
- CCNK (cyclin K): part of, IEA
- CDK13 (cyclin dependent kinase 13): part of, IEA
